palmitoyltransferase activity
Nakaseomyces glabratus CBS 138, Gene Ontology annotations

Catalysis of the transfer of a palmitoyl (CH3-[CH2]14-CO-) group to an acceptor molecule.

Identifier: GO:0016409
Parent terms: is a acyltransferase activity, transferring groups other than amino-acyl groups
Child terms with annotated genes: protein-cysteine S-palmitoyltransferase activity (2)
Aspect: molecular function
Evidence codes: IEA electronic annotation

Genes annotated directly (1):
- CAGL0D02508g: enables, IEA

Further genes annotated to more specific terms (2):
CAGL0G08217g CAGL0M08712g
